# Pparg (peroxisome proliferator activated receptor gamma) (part 4 of 5)

Organism: Mus musculus
Source: TFLink, small- and large-scale evidence

Targets, continued:
Tmco4, Ighv1-7, Efl1, Sf3b4, Lcn2, Rbm38, Uts2b, Efna5, Washc5, Mdp1, Cartpt, Kmt2a, Map7d1, Galnt13, Inhbb, Gm3468, Zfp52, Idh2, Banf1, Ccdc179, Lpcat1, Pkia, Arpc4, Jak2, Tpmt,
Rmdn3, Etaa1, Tubgcp6, Oas1b, Sytl1, Gm20517, Gm17428, Serpind1, Pold4, Arhgdig, Dmac1, Emp2, Ogfod3, Gja10, Or12j3, Kif17, Gas6, Eef1b2, Dhx16, Cmss1, Glrx3, Suv39h1, Cep57, Tubgcp3, Gm5113,
Adm2, Ndufb10, Rhebl1, Or4c11b, Med28, Gm10181, Zcchc2, Il4i1, Smyd4, Myl6b, Slc4a1, Artn, Rnf217, Map4k2, Fam216a, Zfpl1, Map3k8, Siral2, Arf5, Gm21738, Fahd1, Jak1, Esam, Galnt11, Rpp30,
Slc72a1, Mri1, Thsd1, Elovl4, Sez6l2, Lpin2, Cd300c2, Bcl2l11, Satb2, Prim2, Slc12a9, Actl7b, Capns2, Ncoa6, Gpat3, Afg3l2, Tmem126a, Dtx3l, Iqck, Mrps17, N4bp3, Nipal3, Prdm1, Spc25, Cfap57,
Anxa8, Ube2v1, Gpr161, Hamp, Or5al5, Zbed3, Neu1, Gm28230, Hemk2, Nhsl2, Thnsl1, Pon2, Pold3, Dpy19l4, Adck2, Mrpl58, Cert1, Mat2a, Metap1, Lef1, Ly9, Cdca2, Qdpr, Snx9, Creb3l3,
Col4a3, Letm1, Zpld1, Vpreb1b, Fam163a, Cd151, Lysmd1, Eomes, Ctsc, Gm11214, Cldn18, Smim9, Ubxn2b, Or12e14, Slmap, Upf2, Gm20538, Mblac1, Fancf, Ptchd1, Nars1, Krtap13-21, Ighg2b, Med18, Rnf216,
Ppp1r14bl, Prl2c2, BB019430, Kcne3, Cldn22, Cyp4b1, Negr1, Or1j16, Zfp994, Pi4k2a, Gm973, Sfi1, Pxylp1, Armc1, Cuedc1, Ccnb1ip1, Klf9, Ccl11, Rrp7a, Mep1b, Fhl3, Tbc1d17, Cd276, Ankrd6, Sox30,
Gdpgp1, Git2, Trp53, 9430015G10Rik, Ywhae, Msh4, Arl4c, Atp5po, Cfap184, Gpr162, Msh6, Eif6, Snrpa1, Atat1, Exosc5, Cspg5, Ednrb, Bdkrb1, Cimap1b, Hemk1, Dynlt5, Pigq, Gucy2d, Cmtm8, Cd2,
Dyrk2, Cd209a, Rad51ap1, Npffr1, Sin3a, Dnajc15, Gata4, Gabarap, Unc5c, Wdr4, Ighv2-3, Cirbp, Npl, Rusc1, Noto, Poll, Arsi, Upk2, Itga2b, Odaph, H2-Q2, Usp3, Rnf183, Slc34a3, Zscan22,
Il7r, Tal2, Col14a1, Dgkd, Nkx2-6, Exoc5, Tpm3, Ppp1r3d, Kcnc1, Trim34a, Evl, Wdr5b, Lrch3, Rpl28, Smad4, Atp5f1d, Sdf4, Amfr, Trim35, Fbxo25, Fam13c, Bnip1, 4930519P11Rik, Ca6, Rnaseh2a,
Smarcb1, Fnbp1l, Icam5, Rpl36, Dapk3, Srrd, Lrrc17, Krtap19-3, Rab1a, Slc7a1, Adcy8, Arid3b, Wiz, Zfp143, BC035044, Bcar3, Pnldc1, Fndc5, Hspe1, Kcns2, Gid4, Cdca8, Ppp1r15b, Gga2, Trpm2,
Slc39a1, Or4b1b, Mcmdc2, Mettl17, Tfap2e, Pitpnm1, Ttc21a, Ids, Ube2h, Ccdc125, Mettl23, Taar8b, Wnk1, Cd200r4, Papolb, Osbpl11, Loxhd1, Irak2, Aff1, Krtap12-1, Tcf4, Mettl25, Inpp5f, Nup88, Tmem35a,
Mast3, Tsen34, Mroh4, Amigo3, Epb41, Ndufb8, Calcoco1, Dctn5, Sarm1, Tmem135, Cnn1, Sh2d2a, Nsd2, Shpk, Fhl4, Cd1d2, Oat, Cab39, Cripto, Alad, Retreg1, Dcst1, Rbp7, Scnn1b, Uchl3,
Lca5l, Stard6, Cap1, Gm28041, Rnf130, Ptn, Lrrc71, Nek5, Osbpl8, Rcsd1, Zbtb34, Slc19a3, Slc33a2, Gsn, Eml5, Peak1, Aopep, Mmp21, Frrs1, Plekhh1, A530084C06Rik, Or1x2, Puf60, Arl3, Pm20d1,
Elmo3, Uprt, Dmxl1, Or11g25, Hes5, Lin52, Zfp772, Gpr83, Klrd1, Ctse, Mfap5, Tob2, Hpf1, Ubr3, Apol6, Fbxo46, Zbed6, Kcng4, Matk, Zfp574, Krtap6-2, Sepsecs, Slc35a5, H2-Ob, Or52b4i,
Tuba1a, Mfap4, Ogdhl, Hoxb8, Sack1g, Zfp667, Dao, Tgm3, Qki, Ankrd34b, Sertad1, Elavl2, Kif15, Atpaf1, Rerg, Tspan9, Gm13283, Steap1, Fcgr3, Trim63, Uck1, Wars2, Faxc, Pcnx1, Mmel1,
Chrng, Lemd1, Smim10l1, Kcnk12, Phactr4, Rtca, Nat8f1, Thap11, Pax8, Cd24a, Krtcap2, Notum, Arl14, Mrpl9, Mark4, Gm20481, Xrcc6, Dstyk, Pomt1, Rce1, Noc2l, Mrps10, Rcn3, Or52b3, Cnot7,
Atp13a1, Slc8a2, Fmo5, Fam114a1, Or4a39, Il1b, Mrpl11, Hp, Aurka, Clec4b2, Hsd3b6, Ptprn, Braf, Lgr5, Bpi, Plaat1, Prkaa2, H2-T5, Tgfbrap1, Utrn, Usf3, Myct1, Ttyh1, Cfap45, Cav2,
Spaca9, Ngrn, Or2y1g, Mchr1, Slc25a38, Or4x11, Zfp354b, Klhl4, Rab17, Kcnj14, Pmvk, Ctxn1, Rdh5, Fut4, Rhov, Nop58, Usp50, Lipm, Cep120, Btg1, Flad1, Nova2, Ppp1r14b, Gdpd3, Cpsf4l,
Ercc1, Tgtp2, Chmp4b, Igdcc4, Zfp988, Ccdc30, P2ry14, 4930535I16Rik, Tmem260, Mppe1, Traj48, Armc7, Ephx3, Syne1, Crybg1, Kcnk13, Casp2, Psd, Relch, Fkbp7, F9, Atg13, Vamp3, Crbn, Traj27,
Opn1mw, Zfp819, Bud31, Zbtb25, Gm6034, Traj20, Gdi1, Mrpl55, Fam3a, Akr1cl, Mcur1, Sncb, Pde4d, Plpp6, Mprip, Ndst2, Slc2a12, Prss51, Kcnip3, Crabp2, Ino80, Ears2, Klrb1f, Hoxb7, Prox1,
A230052G05Rik, Slco6d1, Pcdhb14, Sirt5, Ugt1a6a, Cep164, Micu3, Apba2, Mlh3, Ighm, Gm43517, Ndor1, Cryba1, Fhit, Sftpb, Fam117a, Ifi208, Gm11099, Kptn, Sec13, Rbm41, Kcnt1, Rnf150, Oas3, Cep152,
Vmn1r78, Gmeb2, Nfkbid, Sfr1, Mtnd1, Lrrc15, Clpsl2, Nhlrc3, Noc4l, Dync2h1, Mark1, Atrx, Bmi1, C2cd4d, Pnpla1, Usp12, Rpl38, Zfp513, Amz2, Mkrn1, Rcan1, Dnajc2, Slc12a7, Fzd2, Gm10382,
Ccdc169, Ubl7, Nmral1, Gm9936, Cryge, Siah2, Cyp11b1, Atcay, Plekhh3, Cspg4b, Appl1, Pgbd5, Zfat, Dennd4b, Acsbg2, Lsr, Ifna9, Isca2, Rpl24, Twsg1, Prkd2, Gde1, Actr2, Apol7e, Cnbd2,
Tdrd5, Eif4e1b, Nit1, Slc1a4, Zkscan4, Scgb3a1, Rapgef1, P3r3urf, Gm11027, Plekho1, Foxp3, Vrk1, Antkmt, Pde12, Hmgn5, B3gnt8, Peg12, Ccdc80, Rad52, Septin5, Aph1c, Prkcd, Zfp369, Strada, Nolc1,
Papss1, Adgra1, Tmem102, Dux, Mfsd6l, Pheta1, Nrbp1, Prxl2a, Perp, Neu3, Mill1, Elf3, Fbxo4, Fndc3b, Bcas1, Notch1, Aifm1, Ptbp2, Glyatl3, Sesn3, Gm20683, Igkv1-131, Esyt3, Mpdz, Sh2d1b1,
Atp5f1a, Obi1, Lingo4, Sik3, Wdr37, Tspo2, Ptpn21, Plin3, Lrrc4c, Rgs20, Gm1043, Herc2, Bloc1s1, Klra1, Parm1, Tubgcp4, Plaat3, Intu, Pigk, Nlrp5, Parp16, Zfp868, Mrpl17, Bcl9, Daxx,
Spmip1, Calcrl, Lgalslb, Myo5b, Usp16, Rps8, Enox1, Or7e169, Efhd2, Stxbp6, Mapt, Kl, Ncor2, Amacr, Zdhhc3, Gjc2, U2af2, Lgals4, Clk2, Zfp398, Psmd8, Rapgefl1, Lhfpl3, Rfk, Tmprss11a,
Nfat5, Stk11ip, Rpe, Slc16a14, Zfp24, Mmp15, Prokr2, Zfp628, Scn4a, Wnt9a, Pex14, Cfap97d2, Pnn, Snx32, Cd19, Esrra, Setx, Prss58, Akt1s1, Nsrp1, Igkv10-94, Sox5, Rpl9, Elmo2, Uncx,
Or4a79, Acd, Serf1, Tmem52b, Nmt1, Ms4a6d, Hist1h2ap, Hmbox1, Trbv5, Fbln2, Zfp36l2, Parp3, Plekha8, Dclk1, Evx2, Zfp704, Dnal1, Rnmt, Tmem198b, Smc4, Apol10b, Fntb, Hsd17b13, Snhg16, Sgf29,
Zfp768, Fcer1g, Nxn, Tmem9, Cyp39a1, Cd6, Gon4l, Lrp3, Itfg1, Tnrc6b, Ncln, Cx3cr1, Ly6a, Tex53, Gtf2h4, Cyfip1, Pla2g2c, Mettl28, Nck2, Arnt, Hrob, Adgrl3, Farp2, Pus1, Gm17304,
Igf2bp3, Dcaf17, Fam78a, Tmem140, Tmem231, Adam11, Gsto2, Zc3h12a, Glt6d2, Ankrd49, Siah1a, Rfxank, Sack1b, Pcgf1, Cyp2d11, Atp8b5, Cd109, A830082N09Rik, Tmem86b, Tchp, Mcee, Igkv6-25, Tecr, Srl, Pabpc1,
Hspa9, Tmprss5, Igsf8, Slc26a5, Fn3krp, Abhd18, Cep131, Dda1, Has2, Or8b35, Krt222, Pygo1, Stam2, Zfpm1, Slc25a44, Map3k7cl, Arhgef40, Taf12, Ap3s2, Prickle3, Gpr75, Cdkn2a, Rnf2, Psme1, Arhgap4,
Kat5, Hnmt, Hsd11b2, Ccsap, Eny2, Enkur, Kcnmb1, Cd300a, Nt5dc2, Zfp949, Wfdc17, Eif3a, Tnfsf9, Kcnj4, Rsrc1, Mr1, Gm14393, Sh3rf1, Galnt1, Gpr22, Nlgn3, Sars2, Cfh, Gnl2, Slc12a1,
Cables1, Tpp2, Ddx23, Hfe, Cog6, Fcho2, Efnb2, Ndufs2, Pnp, Rab3gap2, F2rl3, Cotl1, Noct, Ampd1, Rsad1, Gpr155, Mrps11, Pkp2, Dipk1a, Tas2r109, Clip2, 4930507D05Rik, Slc4a5, Clec2i, Gm29666,
Prrg1, Rev3l, Siglecg, Glipr2, Itgbl1, Dnajc25, Or5af2, Morn5, Sorcs3, Inmt, Kcne5, Pax5, Lancl1, Best2, Zfp992, Usp4, Cdc34, Ybx1, Scamp2, Gpr143, Atp13a2, Gab1, Ddx60, Poc1a, Ggt7,
Hgs, Cltc, Orc5, Ms4a4c, Tigd4, Adgra2, Or8b57, Dram1, Acr, Asic2, Anxa3, St6galnac5, C7, Arhgef39, Tmprss11e, Adnp, Adi1, Agfg1, Lrfn1, Syn2, Tenm2, Tmem158, Tbrg1, Cep350, Ccdc200,
Ryr1, Uqcrh, Cracdl, Or1e25, Nhlrc4, Eef1akmt2, Nox1, Cep162, Vsig10l2, Oga, Klhl35, Dbndd1, Gstk1, Fuca1, Agpat4, Nnat, Mymx, Znhit3, Vcl, Cenpa, Syce2, Rps18-ps6, Smarcc1, Egr4, Ggn,
Clybl, Txndc2, Nfatc2ip, Sdhaf1, Mcpt8, Lrrc36, Or2w25, Abcb8, Gdap2, Arhgap10, Dph3, Trmo, Tmem161b, Klhl22, Teddm1b, Dazap2, Fpr2, Gm5475, Lyz3, Arb2a, Uevld, Npepps, Lcn4, Btbd10, Krt84,
Smg5, Ddx50, Ctxn3, Ccl12, Qser1, Zfp935, Tox4, Vac14, Or51e1, Ppp1cb, Plpp2, Gpr20, Akr1b1, Prr18, Cetn3, Plxna3, Atp6v0e2, Suv39h2, Slc25a19, Churc1, Trim26, Klk9, Pabir3, Gca, Apoa2,
Ldlrad3, Or10a48, Nat8f4, Ttf2, Fam76a, Ace3, Ckap4, Igkc, Adgrf5, Fasn, Oas1d, Pigw, Tgoln1, Col19a1, Sh3tc2, Scn2b, Socs2, Rtf1, Ptpn12, Mgat4a, Pan3, Psma2, Igkv4-63, Slc2a6, Rad9a,
Macroh2a2, Mettl9, Gata3un, Vipr2, Krtdap, Lipn, Spaca7b, Slc16a4, Clmn, Fubp1, Mad2l2, Ptprd, Psg16, Lims1, Gm42906, Ndn, Syap1, Lrrc58, Mettl26, Vmn1r206, Ufsp2, Ccl9, Lmna, Brinp2, Fyn,
Pde10a, Cnpy3, Snx30, Rln3, Rere, Slc4a2, 5730596B20Rik, Tpbpb, Chchd5, Kdm5a, Fzd4, Zfp850, Sat2, Pomp, Stil, Zc3h10, Ppib, Tsc22d3, Gm20671, Pet100, Taar5, Cdca7l, Dagla, Nat9, Rnf39,
Slc4a4, Edc3, Bnip3, Musk, Mrps21, Myh8, Rin1, Hsf2, Saxo1, Mlec, Nrbp2, Kcnh4, Aasdhppt, Flg2, Oscar, Hpse, Snx11, Kat2a, Alkbh6, Selenok, Uqcrb, Mef2b, Med24, Slc52a2, Dlk2,
Paf1, Psg22, Gsc, Lmnb1, Pdzd8, Tbck, Map3k20, Mkln1, Samd4, Rap2b, Rbms1, Dct, Fbxo16, Fgb, Ccdc71l, Dxo, Zfand3, Casd1, Tusc1, Smim5, Matn2, Sdr16c5, Fhip1b, Rft1, Pax6,
Elf4, Bhlhe40, Vash2, Cenpf, Cln5, Lman2, Tsr3, Rela, Dlgap1, Pcp4l1, Nln, Rnf225, Tbc1d23, Pkm, Trim28, Zfp937, B3galt6, Mttp, Zbtb11, Or51l1, Ranbp6, Unc93a, Spint1, C1qtnf9, Ccdc74a,
Pals2, Il3, Dnah9, Surf4, Frzb, Tgfbr2, Tnfrsf10b, Wdr49, Glg1, Gm5082, Padi2, Eif4enif1, Ugt2b38, Tmed2, Rnf7l, Zdhhc18, Gm11444, Adgrg4, Spint3, Dock5, Depp1, Fam162a, Pip4p2, Gm4792, Senp2,
Gm9955, Afap1l2, Pdlim2, Zdhhc16, Txn1, Slc35b4, Atoh8, Mypop, Lpin3, Mtnd2, Lhfpl7, Rnf222, Rxrg, Trim30d, Pierce2, Ier5l, Lpar4, Snx21, Calcr, Ca1, Ceacam19, Hmgcs2, S100a6, Clic4, A130057D12Rik,
Large2, Rdh12, Fzd1, Snx13, Cep85, Gm14326, 2310057M21Rik, Pepf, Elac1, Tnfsf10, B230307C23Rik, Srp19, Foxo6, Osmr, Inpp4a, Ribc1, Vta1, Natd1, Trpv3, Acrbp, Zdhhc1, Mrps35, Efcab6, Fcrla, Fmo6,
Orc1, Cdc37l1, Wnk4, St6galnac2, Fscn3, Ormdl2, Hectd4, Ankrd69, Rcor3, Ppfia4, Fam91a1, Smu1, Cops4, Cdkal1, Bin2, Depdc5, Cobl, Medag, Scaf1, Ovol2, Tra2b, Rilpl1, B4galt4, Prrc2b, Tbx4,
Cyrib, Kcnv2, Rita1, Pdgfrb, Nup85, Tcirg1, Atp13a3, Gm10521, Ccl27a, Trim30b, Anks3, Ttll7, Lta, Gm5269, Lmo7, Cep170, Tex13b, Tex30, Spag1, Hsd17b10, Ermap, Lrrc8b, Gprasp1, Alms1, Gnat2,
Chchd6, Elk4, Radil, Or51g2, Gm17542, Slc5a3, Entrep2, Kcnj12, Reg3a, Ldlrad2, Utp25, Hmx1, Gm14418, Cptp, Milr1, Tom1, Mfsd2a, AB124611, Lig4, Cers2, Dnajc14, Nobox, Hpcal1, Mlxipl, Rpl19,
Gadd45g, Lrrcc1, Gk, Rpl9-ps1, Ralgds, Brd8dc, Timm21, Nxph3, Pkp1, Fam3c, Ubap1l, Large1, Kcnd3, Tmprss4, Pak2, Ppp1r37, Ext2, Or2a54, Trmt5, Mon1a, Or1e16, Xlr3b, Crtc2, Cyp2a12, Ddt,
Arid2, Atp11c, Ubac1, Tex22, Ankrd26, Arfgef2, Cog2, Cacfd1, Tmem252, Abca8a, Dgkh, Cstf1, Terf1, Flot2, Zkscan6, Unc79, Gm20715, Rab9b, Dus1l, Fam229b, Rtp1, Ralgapa1, Pianp, Aar2, Ppp6r3,
Pop5, Ezhip, Abhd16b, Prss34, Gm20547, Pxn, Ly6g6d, Mboat7, Tsfm, Pdcl3, Tigit, Ptcra, Zap70, Tle1, Fam53c, Cox5a, Rnf181, Usp31, Supt6, Tmc3, Keap1, Rnf19a, Gm7008, Aif1, Pigu,
Drc7, 9530068E07Rik, 2810021J22Rik, Pcdhb6, Clec10a, Oca2, Srp54a, Rab38, Tff1, Socs6, Ercc6, Fam24a, Adam3, Lyn, Arxes2, Peli3, Mndal, Sh3bp5, Tmigd1, Tmem235, Aga, Serpinb13, Ms4a13, S100a5, Tsc2,
Shroom2, Dtnb, Isl1, Ralgps1, Aadat, Pdia4, Cachd1, Peds1, Map1a, Tmem50b, Svs4, Prb1a, Gjc1, Wdr35, Dpyd, Gli1, Camk2n1, Lima1, Slc12a8, Arsj, Ccdc14, Cnrip1, Sh2d7, Ift140, Arid4b,
Gas2l1, Ube2s, Cimap2, A630001G21Rik, Pcp4, Cdh9, Mcm8, Cfl2, Sugct, Crybg2, Fgd1, Krt82, Thumpd1, Fam131a, Rdh16, Dsc3, Nfkbiz, Il1rn, Tox2, Lpcat3, Usp39, Zfp12, Myo7a, Rbm4b, Jun,
Dhfr, Echs1, Disp1, Fam167b, Jph3, Sec22a, Hprt1, Foxs1, Myh6, Pars2, Krabd3, Mettl25b, Vgf, Pax9, Zmynd10, Mtmr6, Dzank1, Zfp287, Prkacb, 1700003H04Rik, Gm10754, Kdm4b, Mast4, Macrod1, Rps6kc1,
Zfp266, Gm11111, Prdx6b, Ppan, Cdk1, Ctps1, Rnaseh2c, Gps1, Myrfl, Bco2, BC034090, Plg, Rcc1l, Spata6, Tff2, Gja1, Cdk9, Mplkipl1, Rasa3, Cib2, Prpf40a, Dcxr, Marchf4, Sh2d3c, Zdhhc2,
Or7e173, Samd15, Cds2, Syt17, Cldn2, Mmp16, Ddc, Foxo1, Pop4, Epdr1, Wdr93, Rwdd1, Rab36, Kansl1, Zfp874b, Zfp219, Arhgap25, Cry2, F2rl2, Dnaaf2, Chit1, Ccl7, Gabrg1, St8sia1, Faim,
Psd2, Lrrc1, Akap17b, Zfand1, Acad12, Nuf2, Themis, Cd226, Rev1, 4930564D02Rik, Rps28, Il36rn, Dennd3, H3c2, Dhodh, Prlr, Dcph1, Plch1, Zdhhc22, Myog, Iqgap1, Alkbh7, H2ac15, Igkv3-1, Zfp213,
Prm1, Slc25a54, Defb26, S100a7l2, Gzme, Col6a1, Sp8, Art5, Zscan26, Ube3b, Ccnj, Olfr43, Coil, Nr1i2, Slc13a5, Sirt3, Aadacl4fm5, Calml3, Lypd4, Wnt10a, Nrn1, Zfp984, Rfc2, Ralb, Ankrd39,
Sack1a, Sdcbp2, Gkap1, Osgep, Egfem1, Tmem130, Fbxo47, Nrcam, Zc3hc1, Or7g27, Napsa, Pfdn4, Mrap2, Mapkbp1, Lct, Psmb6, Tubb2b, Bnipl, Stk32b, Slc38a12, Mcm7, Yipf3, Zcchc24, Art4, Ptchd4,
Cts3, Ccl28, Loxl4, St3gal4, Lynx1, Ubqln4, Mars1, Mapkapk2, Proz, Med17, Tmem60, Tmc5, Sprn, Plpp1, Zfp536, Limk1, Shc2, H60b, Klk7, Arhgap45, Extl2, Fli1, Med16, Nap1l4, Nif3l1,
Efcab8, Septin11, Prmt3, Arl2, Zfp974, Scand1, Dcaf8, Tnfsf13b, Smoc1, Cisd1, 9430097D07Rik, Yrdc, Tor1b, Ccdc7b, Vps13c, Slc38a4, Plcb3, Slc34a2, Prmt9, Cnot11, Map2k3, Tmem25, Dmtn, Rps13, Ostf1,
Dhrs11, Iigp1, Kcnj15, Nhlh2, Kcng3, Exph5, Mkks, Grina, Clec2l, Nuak1, Il13, Sgcb, N4bp2l2, Mgp, Cox7a1, Rac3, Dock10, Klf7, Col2a1, Mtcp1, E030018B13Rik, A730049H05Rik, Ppil4, Fem1c, Pithd1,
Kiaa0895, Pdcd11, Pfas, Bhmt, C1qa, Glt8d2, Mcmbp, Zfc3h1, Ifi204, Col8a1, A4galt, Atp8a1, Six1, Raet1d, Zkscan14, Ddx25, Bcr, Tnfaip3, Ggt1, Pdcd2l, Cep104, Dkc1, Gdf11, Kcnk4, Ubqln1,
Atp5mc1, Prrx1, Gpr151, Gm12258, Tmeff1, Slc7a7, Or52n3, Maob, Efcab10, Foxq1, Ifit2, Prdx6, Dnase1l3, Dnajb14, Neil3, Ppfibp2, Tmt1a3, Ash1l, Zfp85, Pak5, Tmem183a, Prcp, Epsti1, Plscr1l1, Cdc42ep1,
Tirap, Lmnb2, Vangl1, Pou5f1, Glipr1l1, Gpr18, Il11ra1, Acot3, Atp6v1g2, Pbx3, Smpd5, Inafm1, Zscan29, Nipsnap1, Nsmaf, Foxf2, Bmf, Secisbp2l, Fam228a, Selenot, Marveld1, 1810024B03Rik, Shisa2, Dffb, Pou6f1,
Abi3, Srrm3, Kndc1, Tmem201, Lrrc47, Akr1c14, Lrrc63, Vsig10, Col8a2, Usp34, Hgfac, Tbc1d9b, Csrp1, Ppp1r12a, Cand2, Tead3, Ampd3, Abca9, Tex2, Gstz1, Atf6, Trmt10c, Add1, Lrtm2, Med9,
Gjb2, Prtn3, Cfap300, Lhx9, Mafb, Bglap3, Gm17606, Kif19b, Qrfp, AU041133, Gm15557, Golga7, Ass1, Lrp4, Esr2, Defb18, Pak6, Trp53tg5, Jade3, Zfp773, Cenpv, Dlx1, Grip1, Nedd1, H2-M3,
Cdk5, Fem1al, Spns2, Psmd12, Htr1a, Mas1, Ift56, Gpc6, Ccnb1, Pdk1, Tgif1, Trav7-3, Crcp, Tex14, Ppp5c, Npy6r, Thbs4, Zfp688, Tubg1, Wdr82, Lhfpl6, Dydc2, 1810065E05Rik, Oas1h, Il13ra1,
Lrrc23, Pafah1b2, Atf7ip2, C1ql1, Faf1, Gm21915, Rhbdd1, Tecpr1, Mmp10, Napa, Cnnm3, Timm50, Hook1, Cmklr2, Zdhhc12, Ccdc150, Fxn, Cfap36, Mocs2, Ston2, Mtpap, Htr1d, Rab3il1, Bche, Copz2,
Pibf1, Ubn1, Ndufb7, Ankrd61, Nsun5, Pomgnt2, Pcdhac2, Cbl, Abcf3, Or10ag58, Dsc1, Rassf7, Vps52, Acvr1b, Gabrr3, Plekhf2, Dennd5b, Vamp4, Apol7a, Tbl2, Rpusd1, Itgav, Cd300lg, Ntaq1, Gm7276,
Cmbl, Abcg3, Ddx3x, Ufc1, Bbs4, Tbk1, Dipk2a, Adad1, Or9s13, Bambi, Rasl2-9, Dctn2, Slc45a2, Gm266, Siae, Dnaaf19, Folr2, Tmem53, Guca2b, Ndufv1, Tex38, Pdgfc, Chat, Wnt5a, Mcemp1,
Acss3, Slc26a4, Ppt2, Myt1l, Psd3, Bpifb3, Fgf4, Snrpg, Stat6, Mcrip2, Paxbp1, Sec31b, 2210016L21Rik, Rprml, 2610008E11Rik, Ipo11, Gramd1c, Tmem81, Qars1, Nudt17, Rgs5, Krt34, Itgal, Tmem45b, Col20a1,
Capn5, Alg9, Spdl1, Fancc, Ccdc162, 2900092C05Rik, Hacl2, Pidd1, Atp10a, Foxi3, Snx25, Kpna4, Nat8f5, Gmcl1, Ppp1ca, Bbs5, Usp53, Col12a1, Mex3d, Spink10, Pla2g2d, Hpx, Cntn3, Hoxd10, Ercc8,
Gja4, Ino80d, Or2h2, Adamts6, Kcnj6, Fgfbp1, Aldh8a1, Ighv10-1, Col11a1, Naa60, Urb1, Tgfb1i1, Slc25a24, Cox6b1, Spag17, Irx4, Lpo, Fam90a1a, Klhl12, Pter, Myd88, Zfp449, Spr, Piwil1, Kif13a,
Pcsk2, Ms4a20, Chil5, Smim7, Trappc2, Lyrm9, Ppargc1b, Gnaz, Dennd11, Zfp879, Nefh, Lpgat1, Ccdc38, Cd164l2, Atp13a4, Ccl22, Zcchc8, Trappc11, Mapk12, Ret, Trappc9, Upk1b, Samd7, Dmac2l, Sirt2,
Gpalpp1, Ndufb11, Coro1b, Gpbar1, Tns1, Acyp1, Slc5a4b, Pfkl, Cherp, Nvl, Cemip2, Idua, Slc16a10, Slc25a16, Prxl2b, Tlr1, Atg9a, Prokr1, Vmn1r199, Thbs2, Rasip1, Cat, Epn2, Cimap1d, Mks1,
Slc22a2, Rflna, Dnph1, Spaca6, Ptger2, Klf4, Myl12a, Apoc4, Prss27, Gm20521, Mapk14, Aoc1l2, B630019K06Rik, Aldh1l1, Zbtb37, Cyth2, Dpp7, Ighv1-85, B3galt5, Ndufv2, Rtl6, Prr29, Prxl2c, Ticam2, Gm28043,
Pkib, Saa1, Prl3d3, Dnah6, Mapk1, Ten1, Itsn1, Erh, Sdc1, Cdkn2c, Apoa1, Trabd, Lingo2, Gm17324, Pdia2, Flrt2, Dhps, Acox1, Stat5a, Klk1b4, Ctdspl, Rhou, Pcbp2, Gm8439, Meltf,
Slc6a1, Glo1, Dspp, Akap8, Fabp3, Lypla1, Maml2, Colq, Septin2, Mtch1, Mrgpra9, Pde1a, Zbtb20, Ccdc167, Unkl, Zfp677, Oplah, Klhdc2, Mustn1, Ccdc177, Igkv4-70, Ddx24, Catsperh, Cd74, Gpr107,
Stk11, Gem, Hint1, Kcnu1, Ndfip2, Rxfp3, Slc17a7, Spg11, Ehhadh, Xdh, Rasgrp4, Slc5a12, Ppp1r18, Or11j4, H2ac8, Angptl2, Hsd17b7, Vdac2, Eef1akmt1, Ppp1r36, Arhgdib, Nbeal1, Myl9, Cyp11b2, Uqcc4,
Ddx1, Tars3, Arxes1, Tfb2m, Afg1l, Ubap1, Zfpm2, Vwa5a, Folh1, Dnajc3, Gprc5b, Cbx8, Irf2bp2, Prr27, Rab3b, Ccnc, Rragc, Zmynd19, Ccdc32, Zim1, Basp1, Cldn20, Tpk1, Pim3, Eif2b3,
Cript, Galr2, Cenatac, Zc3hav1l, Or4f47, Tbxa2r, Or8b41, Fst, Primpol, Ndufv3, Arhgap36, Aamdc, St8sia2, Or4z4, Ppih, Traj44, Il12rb2, Plppr3, Rps18, F12, Cd300lf, Ifnz, P2rx2, Brd7, Dppa3,
Tas2r113, Afm, Tk2, Nfix, Vrk2, Clca3a2, Trim37, Hadha, Ap3b1, Aph1a, Paqr9, Defb21, Nadsyn1, Erc1, Plcz1, Or10ak16, Tmod3, Ckmt2, Lyg1, Il17c, Calm1, Neto1, Chga, Aldh1a7, Gspt1,
Snap29, Tollip, Syngr1, Cenpo, Nucb1, Shisal2b, Slc6a8, Ctdspl2, Litaf, Gm20403, Zscan20, Apcs, Zfp395, Wsb1, Acvr1, Cct8l1, Vps35, Cldn34b4, H2az1, Top2a, Aldh1a2, Defb25, Dnajb8, Acot9, 3100002H09Rik,
Meox2, Crim1, Golga4, Sh3d19, Celf2, Pcdh19, Nudt16, Hp1bp3, D630045J12Rik, St13, Clcc1, Prg4, Gm42878, Ap1g1, Slc28a2b, Mvk, Napb, Or10v9, Pfkfb2, Ndufaf7, Zfp300, Leo1, Prss48, Traj19, Lnpk,
Trex1, Haus5, Sike1, Fam216b, Tex35, AA474408, Prf1, Il17re, Padi3, Angpt4, S100a16, Optc, Cyp4a32, Trim11, Dvl3, Eif4e2, Zfp791, Cyp4f17, Taf4b, Nudt8, Rpap2, Clasp2, Prl5a1, Cfhr2, Dennd1b,
Stag2, Oma1, Cdca5, Ankmy2, Haus3, Rd3, Htr2a, Rnf7, Tmx4, Crtap, Nrip3, Fbn1, D830039M14Rik, Pcgf3, Mrpl12, Adgrb1, Or2b28, Bcor, Vmn1r41, Lrch1, Lig1, Kars1, Neurod4, Scara3, Cul4a,
Kcnj2, Rb1, Chrm1, Polr3c, Lrrc10b, Carinh, Odad1, Krtap28-10, Pard6a, Or10h28, Cks1brt, Anxa4, Unc13b, Cds1, Tm4sf4, Col22a1, Arl14epl, Ugp2, Ferry3, Uts2r, Tmsb4x, Ppie, Tmx1, Traj29, Cyp2d26,
Slc26a8, Upf3b, Stxbp3, Dnajb6, Gabarapl1, Swt1, Zfp282, Lum, Dgcr2, Ttll1, Metap1d, Nrg4, Dtl, Mmachc, Tjp3, Tmem59, Itpa, Slc7a12, Riox1, Pde11a, Rbm28, Boll, Gm37389, Sfxn1, Vsx2,
Fiz1, Snx31, Or8s8, Traj42, Edaradd, Castor2, Cebpa, Trmt13, Gadd45a, Hsf4, Ppara, Rnase6, Ahcyl1, Fzd5, Gart, Ppy, Mettl13, Slc35g3, Atxn7, Carmil1, Tbx19, Atp2a1, Dusp8, Tmtc2, Lin7c,
Gnmt, Gdi2, Usp15, 9430069I07Rik, Lrig1, Tnfaip8l3, Atg4d, Thbd, Cxcr6, Cd207, Jade1, Specc1, Prr19, Ube3d, G6pdx, Or56b34, Csnk2b, Rbm45, Pmepa1, Areg, Fbxo30, Cntnap5a, Ttyh2, 1810049J17Rik, Ifnar1,
Clca1, Olah, Ldlrad4, Bend6, Dcp1b, Pla2g10, Por, Tlr6, Nup93, Mipep, Serpina3f, Rbm15b, Cep95, Gip, Mid2, Smg8, Med26, Map3k7, Rpl29, 9330161L09Rik, Fos, Clec2d, Sbsn, Tbc1d16, Agt,
Rcbtb1, Lgals2, Coa5, St18, Clec4g, Fbxl16, Robo3, Glrx, Ccdc17, Mxd1, Capns1, R3hdm4, Luc7l2, Mcrs1, Tnfaip1, Ndufa9, Cdk10, Hcfc1r1, Tmem95, Aarsd1, Tmem108, Fxyd2, Zic4, Cep70, Dok2,
Cdk14, Dock11, Cx3cl1, Leg1, Ddx46, 4921528I07Rik, Babam1, Dnajc30, Tnnt1, Swi5, Fate1, Bub1, Ripk3, Prrt4, Pgap3, She, Anapc7, Cps1, Hace1, Limch1, Mmp12, Vps8, Csnk1g3, Mfng, Sppl3,
Nipsnap2, 4930553M12Rik, D17H6S53E, Sp5, Retreg2, Pdss1, Mid1, Or13a1, Brd4, Hmcn2, Apex1, Eps8l1, Ppp2r5e, Krtap31-2, Pdap1, Magoh, Fzd6, Top3a, Pagr1b, Top1, Gm5148, Plppr4, Dusp19, Eri1, Tmem80,
Dtna, Ncoa5, Ece2, Acot6, Mc1r, Tlcd5, Aco1, Rapgef4, Ctsm, Zfp619, Olig1, Trbv19, Btnl4, Fkbp8, Cfc1, Ttc24, R3hdm1, Elf5, Cmas, Smc3, Cdkl1, Ttc39a, Gm42669, Dnhd1, Trappc3,
Fam13a, Sass6, Ankrd2, Rad17, Slco1a7, Acap3, Abhd17a, Rftn2, Pogk, Zfp189, Fcgbp, Ibtk, Parvg, Tmtc4, Cfb, Ppox, Itga6, Ap2s1, Ankrd42, Mcrip1, Fbxo22, 4930522L14Rik, Rbmxl1, Gm6525, Sec22b,
Tnip3, Adam10, Cd84, Trdn, Vax2, Rnf220, Immp2l, Cdc20b, Utp14a, Col10a1, Ar, Pla2g4e, Mex3b, Tnfrsf25, Igkv4-92, Xk, Cdk5r1, Naxd, Luzp1, Gbp9, Elovl1, Msx2, Vps16, Bloc1s2, Slc24a1,
9130008F23Rik, Usp18, Podn, Lilrb4a, Amer3, Ndufa6, Mospd1, Zfp473, Hdlbp, Pdcl, Ano9, Esp34, Cers5, Kcnmb4, Pdhb, Pdxdc1, Zfp563, Vmn1r45, Cep83, Stpg2, Kiaa1522, Mrtfb, Mrln, Fer, Hand2,
Cops8, Brd1, Arhgef11, Phactr1, Mtmr7, Surf1, Tmprss11d, Acp2, Treh, Rrm2b, Nkx2-1, Prickle1, Slc6a7, Ucp2, Kctd1, Clec1a, Tie1, Cbx5, Gsg1l, Mcm6, Ube2j2, Mxra7, Eif4e3, Ntn4, Ndufs8,
Zfp729b, Gpld1, Otp, Kcnk5, Ift74, Nr1h2, Tas2r106, Josd1, Mrgprf, Dis3l, Arhgef10l, Pcdh12, Nrbf2, Exd2, Cd4, Man1a2, Trmt9b, Spi1, Dld, Asph, Asb14, Fam53b, Mdn1, Trem1, Ifnl2,
Klf10, Otud1, Fbxo48, Matn3, Shroom4, Wnt2, Rpe65, Mest, Rasal3, C1qtnf6, Rd3l, Gm42715, Cnih2, Ccdc51, Fkrp, Irf6, Igkv13-85, Mybpc1, Dido1, Fuz, Zfp35, Slc30a2, Pasd1, Myocd, Myrf,
Cimip3, Actl6b, Mast1, Izumo3, Tmed7, Dock8, Acvr2b, Henmt1, Fmo1, Tpd52l1, Sertad3, Aff2, Pfn1, Ube2q2l, Htr1b, Cuta, Nek3, Smc1b, Mrgbp, Adprh, Mrpl50, H3-3a, Pop1, Emc6, Adora3,
Czib, Krt7, Relb, Gm4131, Ntng2, Zfp11, Klhl26, Ralbp1, Scn3b, Pym1, Slc71a2, Rims1, Zfp512b, Clstn3, Apba1, Sp6, Glra1, Ranbp1, Serpinb2, Or13d1, Rab3c, Mcoln2, Or5m13b, Zfp119a, Cnksr3,
Ssxb3, Rpl7, Manbal, Klk6, Bud23, Asxl2, Ppp4r2, H6pd, Metrn, Slc39a8, Baat, Vwa1, Psmg1, Nipa1, Scd4, Nol4l, Itln1, C030005K15Rik, Cep41, Snx20, Pxdc1, Bcl6b, Lonrf2, Gm11032, Immt,
Drap1, Birc6, Ube2i, Rngtt, Med30, Samtor, Plin4, 3830408C21Rik, Ube3a, Il1r1, 1700028J19Rik, Ranbp3l, Bpnt1, Gsdme, Kif18a, Slc13a4, Fbxo31, Ndufaf1, Adra2b, Flrt1, Selp, Cul4b, Cul9, Fzd3, Tmsb10,
Cox6c, Arhgef12, Wnt16, Acin1, Kctd12b, Slc22a7, Insm1, Shf, Itpr3, Septin1, Ccr1, Nectin2, Lrpprc, Knstrn, Gm20509, Orc3, Rab11fip2, Mfsd1, Kantr, Tmco6, Gm43738, Ppp6c, Med12, Tmppe, Krt78,
Pik3c2b, Prkar1b, Slc22a23, C1galt1c1, Tnfsf13, Tpm4, Selenom, Ubiad1, Rgs17, Kcnn4, Hmgcr, Mgmt, Zfp429, Adamts17, Xylt1, Nap1l3, Anxa5, Ddost, Sat1, Yipf4, Rfc1, Kansl3, Styxl2, Hagh, Ntrk3,
Nadk2, Gm11077, Tasor2, Pknox2, Smad1, Kdm6a, Asah1, Mrgprg, Rbpj, Usp30, Or8u8, Man2c1, Ighv8-2, Map2k4, Esyt1, Ikbkg, Faiml, Rarg, Ubd, Jdp2, Nme1, Dhx40, Ctf1, Chid1, Ppm1g,
Arih1, Emp1, Edem1, Pdyn, Mog, Dtx3, Dynlt4, Pcdhgb4, Nhlrc1, Kif22, Cmc4, Il2, Plk5, Adam30, H2ac23, Mpp2, Fbxl15, Rgs10, Stx1b, Sertad2, Ppcs, Skic2, Cmtm4, Septin10, Or2n1d,
Pdcd10, Orm3, Mbnl1, Kctd5, Dab2ip, Ptchd3, Arl13b, Aida, Selenop, Snx5, Scg5, Lipo1, Nox4, Cacna2d3, Prok1, Mgat5, 4930524J08Rik, Ecm2, Aldh3b2, Tex52, Gm17093, Fbxo24, Pwwp3b, Procr, Gstp2,
Or10ab4, Slc17a2, Sobp, Pde4c, Dscc1, Map3k2, Pggt1b, Phf11c, Trim29, Rabgef1, Col11a2, Sqstm1, Prss46, Adam29, D630036H23Rik, Strc, Rnf138, Ppp1r12b, Cdc42se1, Plbd2, Dnaja1, Podxl, Niban1, Cdo1, Riok2,
Scml2, Ect2l, Creld2, Fbxw2, Hebp1, Ssr3, Sgta, Nexn, Or7e176, Dmwd, Calu, Rrp36, Ptdss1, Zbtb8b, Ccdc157, Gab3, Rbfox2, Stau2, Tceanc, Chd4, Itprid2, Prps1l1, Samd11, Scn5a, Mcph1,
Serpine1, Chrna10, Mrpl42, Ankef1, Zfp874a, Zbtb2, Ankrd9, Celf5, Agmat, Trim58, Misp, Kbtbd2, Psrc1, Als2, Ces1b, Lsm12, Tcf3, Adprs, Cyp2s1, Trpd52l3, Trav14d-3-dv8, Or4c58, Uri1, Mcf2l, Ct47,
Lrch4, Jarid2, Il1rap, Naa20, Ripply3, Flacc1, Zfp746, Hsd3b1, Fam114a2, Kcnab3, C1rl, Ccn5, Hrk, Or3a1c, Gapdh, Eif3i, Acbd3, Mxra8, Izumo4, Rnaseh2b, Gnrh1, Polr3a, Slc27a5, Mcl1, Mob1b,
Strip2, Jhy, Casp8, Cdyl2, Lman1l, Tnip1, Gm10720, Ccdc102a, Atp2b1, Insl5, Mrps14, Fbxw4, Prob1, Spring1, Zfp445, Cldn15, Ephb6, Dctn3, CK137956, Celsr1, Gata2, Pgrmc2, Whr1, Fau, Psmc4,
Hif1a, Amot, Cimap1c, Rit2, Or5b124, Tbkbp1, Mmaa, Or4d10c, 2200002D01Rik, Gdpd4, Calhm2, Pmch, Cntn2, Vps33b, Ltc4s, Atp6v0b, Mrgpre, Cd79a, Frem2, Or10al3, Samd8, 4930550C14Rik, Ttc29, Gpatch11, Sgtb,
Elovl3, Sgcg, Adarb2, Arid5a, Slc5a2, Sdc3, Edar, Dmrt2, Atp2b4, Rcvrn, 6030452D12Rik, Acsl5, Aspn, Cdkn2d, Rnf126, Ccdc89, Slc16a1, Lnx2, G2e3, Smarca1, Pdlim5, Zfp426, Luc7l, Tulp4, Clgn,
Cuzd1, Reps2, Plaa, Mrps16, Pot1b, Pwp2, Fam20a, Maml3, Nlrp10, Exoc2, Dsel, Ccdc183, Mrps6, Alkbh2, Atp5mf, Dmrtb1, Wbp1, Plekhh2, Snrpa, Lrrc27, Map3k10, Vegfc, Dnm3, Gfus, Drc2,
Pom121l2, Zfp446, Uvrag, Slc39a9, Cyb5r2, Gls, Stk3, H2bc27, Pfpl, Dipk2b, Gm2174, Lrrc8d, Gstcd, Gm4922, Vps4a, Marchf5, Ifng, Ppil6, Farsb, Caskin1, Zfp518b, Gemin8, Ccz1, Obscn, Tap2,
Ankdd1b, Igkv8-24, Gm9944, Gramd2a, Efcc1, Ovca2, Spmap2l, Gm14443, Surf6, Vsig2, Dgkq, Arhgap12, D630011A20Rik, Eapp, Ocm, Gm10643, Or9m1b, Tfb1m, Cdk5rap3, Clec4n, Mrpl46, Chrdl2, Or5p70, Mnmip1, Cct4,
Ankdd1a, Vps41, Methig1, Ankrd7, Msrb1, A730018C14Rik, Polr2a, Exosc9, Foxc2, Capn6, Tmem38b, Sirt1, Kif12, Cdc42bpa, Asxl3, Man2b2, Six4, Cse1l, Marchf8, Vmn1r55, Cpne5, Pax4, Rtl8c, Smyd1, Laptm4b,
Mrpl57, Atp2c1, Accsl, Pamr1, Vps33a, Entpd3, Iffo1, A630010A05Rik, Defb20, Slc38a2, Gm42688, Slc16a2, Ktn1, Fam131c, Dach2, Eif3c, Atp6v1d, Gm3248, H2-Oa, Armc3, Acly, Akip1, Vmn2r88, Pcdha7, Snx2,
Srarp, Cd200l1, Edil3, Cd300c, Magi2, Tpr, Pus3, Tmem39a, Mob3b, Abcd2, Ifit3b, Or11g1, Eif3m, Zdhhc5, Avpr1b, Psmg3, Or8b12i, Mylk4, Mrpl34, Slc60a2a, P3h2, Runx3, Svip, Btbd3, Agrn,
Klhl20, Elavl3, Cdk7, Safb, Garin1b, Trappc3l, Adgrl2, Cxcr4, Lsm2, D16Ertd472e, Kif5b, Ywhah, Crxos, Camk2g, Rab44, Btk, Tomm34, Nox3, Nkd1, Pigb, Gm15446, Bnip2, Evc2, Ninl, Lmod1,
Spata31e2, Aqp7, Slc25a23, Trim32, Mms19, Pum2, Psmc5, Angptl7, Prr23a1, Ap1s1, Or5t18, Prorsd1, Rab40b, Pias4, Cep89, Il1rl2, Scgb2b2, Sparcl1, Cldn6, D930048N14Rik, Lbh, Ulk1, Iglc4, Sgms2, Erich2,
Cd163, Ciz1, Irf2bpl, Pdilt, Or52w1, Olfm5, H2az2, Tbc1d8, Gorasp1, Avpi1, Ccne1, Tmem62, Col6a6, Purg, Hrh1, Spopl, Hes2, Uimc1, Gm1123, Ahsa1, Idh3b, Ccp110, Ccdc77, Mtmr2, Rdh7,
Fv1, Or5ac21, Bricd5, Spink2, Krt25, Rabgap1, Cdk16, Fam184b, R3hdm2, Eci1, Ufsp1, Rbm46, Hells, Stk40, Ap3m1, Cpa5, Lats2, H2-M10.6, Pla2g1b, Tmpo, Cyc1, Cemip, Mthfd1, Fbxw21, Ankra2,
Epas1, Sftpa1, Gm28042, Siglec5, Arpc2, Tmem117, Lmcd1, Or6x1, Entpd6, Skint9, Tdpoz8, Agap1, Tmem275, Rassf5, Tacc1, Srek1ip1, Kcnip4, Uqcrq, Pcdhga1, Cbfa2t3, Ifi213, Commd1b, Wdr89, Emid1, Adgrv1,
Gabarapl2, Lrrc72, Nck1, Slc39a6, Or2v1, Dact3, Ccpg1, Zfp459, Slc68a1, Trpc7, Get4, Pltp, Rtel1, Sdsl, Semg1, Klf15, Abcc12, Pcolce, Ssh2, Pabpc1l, H13, Kifap3, Cidea, 4833439L19Rik, Zfp867,
Rpl23a, Hadhb, Or52n1, Acaa1a, Smim8, Nt5dc1, Rhof, Rapgef3, Mcpt4, Plod1, Bbof1, Ahi1, Arhgap30, Gm26566, Cyp2a22, Mthfsd, Gm11627, Ccdc138, Or5k1b, Lrig3, Ralgps2, Rnaset2a, Rbbp4, C2cd2, Lmln,
Slc7a10, St3gal5, Acsl4, Kdm7a, Mettl18, Ripor2, Csde1, Awat1, Wfdc6a, Rtn2, Traj2, Fgf10, Slc46a3, Wnt7a, Ptpn3, Rbm12b1, Ldha, Tmem43, Mroh3, Ell3, Eif2s3x, Prr16, Ccdc158, Rtn4rl1, Cdr2l,
Set, Cyp2j9, Tmem45a2, Pik3c3, Pkd1l2, Cfap73, Lcn8, Slc22a22, Rab11fip3, Cyb5d1, Comtd1, Mtln, Pdzd4, Gm17482, Ift88, Slc39a4, Fbxl19, Casp4, Usp14, Armc5, Drc11l, Grin1, Gopc, Slc75a1, Tceal9,
Or8g4, Dmkn, Spem1, Nme6, Tbc1d24, Tbc1d25, Nit2, Rpl37, Nfkbie, Grb14, Pyroxd2, Diras1, Mogat2, Hoxa7, Farp1, Cibar1, Gbx1, Ndufc2, Spaca3, Samd12, Or5j1, Ttc34, Bpnt2, Elp1, Pdzd9,
Mix23, C1qtnf1, Prss3b, Dmrt1, Lrrn3, Man2b1, Cpne7, Rasal1, Tjp1, Sec61a1, Klhl17, Zfp202, Selplg, Casp9, Rab5if, Mypn, Cox7a2l, Gga1, Diablo, Fbxo33, Ewsr1, Srpk3, Snupn, Vmn2r109, Nmnat1,
Eml2, Ccdc83, Ilf2, Atp2a3, Gm42957, Dip2c, Bcat1, Brms1l, Zfp9, 4933402J07Rik, Rorb, Asb6, Spred3, Zfp638, Tnfrsf14, Myl6, Catsper2, Zfyve27, Mia, Or4c108, Tbc1d2b, Cbarp, Cpped1, Lcn12, Arl6ip1,
Tfpt, Tat, Xpo4, Trmt1l, Zfp119b, Ptpn4, Tle5, Tma7, Cyb5a, Zfp692, Maea, Jkamp, Ate1, Ttf1, Pla2g2a, B3galt4, Ros1, Gimap5, Fam222a, Smim26, Serpinb1a, Lrrc19, Or5ak24, Anapc4, Prss53,
Clip4, Cfap119, Tmem266, Slc25a3, H2bc18, Kif3b, Igkv16-104, Srebf2, Kcnh1, Lrrfip2, Defb33, Rbl2, Bicra, Ly6g6e, Arhgap22, Mageb18, Emc10, Champ1, Mxi1, Trak2, Tuba1c, Sdha, Cyp4a31, Coa3, Timm8a1
